Organism: Mus musculus
Source: Gene Ontology annotations
Aspect: biological process
Evidence codes: IBA biological aspect of ancestor; IEA electronic annotation; IMP mutant phenotype; ISO sequence orthology

Genes annotated directly (10):
- Arb2a (ARB2 cotranscriptional regulator A): involved in, IBA
- Dnmt3a (DNA methyltransferase 3A): involved in, IEA; ISO
- Ezh2 (enhancer of zeste 2 polycomb repressive complex 2 subunit): involved in, IEA; ISO
- Hm629797 (cDNA sequence HM629797): involved in, IMP PMID:35412350
- Hnrnpk (heterogeneous nuclear ribonucleoprotein K): involved in, ISO
- Hnrnpu (heterogeneous nuclear ribonucleoprotein U): involved in, IEA; ISO
- Hotair (HOX transcript antisense RNA (non-protein coding)): acts upstream of or within, IMP PMID:24075995
- Nrde2 (nrde-2 necessary for RNA interference, domain containing): involved in, IBA
- Spen (spen family transcription repressor): involved in, ISO
- Znfx1 (zinc finger, NFX1-type containing 1): involved in, IBA

Further genes annotated to more specific terms (19):
- Piwil1 (piwi-like RNA-mediated gene silencing 1)
- Gm52993 (predicted gene, 52993)
- Piwil4 (piwi-like RNA-mediated gene silencing 4)
- Dnmt3c (DNA methyltransferase 3C)
- Tdrd12 (tudor domain containing 12)
- Spocd1 (SPOC domain containing 1)
- Tdrd5 (tudor domain containing 5)
- Tdrd1 (tudor domain containing 1)
- Mov10l1 (Mov10 like RISC complex RNA helicase 1)
- Tdrd9 (tudor domain containing 9)
- Ddx4 (DEAD box helicase 4)
- Dnmt3l (DNA methyltransferase 3-like)
- Tdrd3 (tudor domain containing 3)
- Fkbp6 (FK506 binding protein 6)
- Spin1 (spindlin 1)
- Piwil2 (piwi-like RNA-mediated gene silencing 2)
- Tex15 (testis expressed gene 15 meiosis and synapsis associated)
- Mael (maelstrom spermatogenic transposon silencer)
- Dnmt3b (DNA methyltransferase 3B)

GO term: regulatory ncRNA-mediated heterochromatin formation
A heterochromatin formation-based gene silencing process mediated by a regulatory non-coding RNA molecule that occur before the beginning of trancription.
Identifier: GO:0031048
Synonyms: ncRNA-mediated heterochromatin formation; RNA interference-like chromatin silencing; RNA-dependent heterochromatin formation; RNA-mediated chromatin silencing; RNA-mediated transcriptional silencing; RNAi-directed chromatin silencing
Parent terms: is a regulatory ncRNA-mediated gene silencing; is a heterochromatin formation
Child terms with annotated genes: piRNA-mediated heterochromatin formation (19); siRNA-mediated heterochromatin formation (1)
